Compound: methamphetamine
Species: Homo sapiens
Database: Probes & Drugs

Targets (5):
- ADRA1A (adrenoceptor alpha 1A): biochemical pActivity 5.7
- SLC18A2 (solute carrier family 18 member A2): biochemical pActivity 5.56; cellular pActivity 5.19
- SLC6A2 (solute carrier family 6 member 2): biochemical pActivity 7.91
- SLC6A3 (solute carrier family 6 member 3): biochemical pActivity 7.61
- SLC6A4 (solute carrier family 6 member 4): biochemical pActivity 6.13
